Set: tbx2b
Species: Danio rerio
Database: FishEnrichr library GO Biological Process 2018
Set type: genes annotated to a Gene Ontology biological process

Genes (53):
- bbs1 (Bardet-Biedl syndrome 1)
- fgfr2 (fibroblast growth factor receptor 2)
- gmnn (geminin DNA replication inhibitor)
- mkks (MKKS centrosomal shuttling protein)
- hspb7 (heat shock protein family B (small) member 7)
- tmsb4x (thymosin beta 4 X-linked)
- alcama (activated leukocyte cell adhesion molecule a)
- dand5 (DAN domain BMP antagonist family member 5)
- smad5 (SMAD family member 5)
- gdf3 (growth differentiation factor 3)
- cemip2 (cell migration inducing hyaluronidase 2)
- meis1b (Meis homeobox 1 b)
- trib3 (tribbles pseudokinase 3)
- wnt11 (wingless-type MMTV integration site family, member 11)
- dhrs9 (dehydrogenase/reductase 9)
- ube2ia (ubiquitin-conjugating enzyme E2Ia)
- chrd (chordin)
- nkx2
- bnip3lb (BCL2 interacting protein 3 like b)
- dnaaf19 (dynein axonemal assembly factor 19)
- nudc (nudC nuclear distribution protein)
- vdra (vitamin D receptor a)
- cacna1c (calcium voltage-gated channel subunit alpha1 C)
- sap30l (sap30-like)
- nucleolin (nucleolin multifunctional protein)
- zfpm1 (zinc finger protein, FOG family member 1)
- rangrf (RAN guanine nucleotide release factor)
- lmo7b (LIM domain 7b)
- pkd2 (polycystic kidney disease 2)
- lft1 (lefty1)
- ubxn10 (UBX domain protein 10)
- dharma (dharma)
- vdrb (vitamin D receptor b)
- nek8 (NIMA-related kinase 8)
- atp1a2a (ATPase Na+/K+ transporting subunit alpha 2a)
- ndr2 (nodal-related 2)
- enc3 (ectodermal-neural cortex 3)
- mgaa (MAX dimerization protein MGA a)
- smo (smoothened, frizzled class receptor)
- acvr1l (activin A receptor, type 1 like)
- ndrg4 (NDRG family member 4)
- glis2b (GLIS family zinc finger 2b)
- foxn4 (forkhead box N4)
- pdlim7 (PDZ and LIM domain 7)
- lrrc10 (leucine rich repeat containing 10)
- ttc39c (tetratricopeptide repeat domain 39C)
- slc8a4a (solute carrier family 8 member 4a)
- camk2a (calcium/calmodulin dependent protein kinase II alpha)
- foxj1b (forkhead box J1b)
- sox17 (SRY-box transcription factor 17)
- adap2 (ArfGAP with dual PH domains 2)
- ntn1a (netrin 1a)
- fzd2 (frizzled class receptor 2)
